Experiment (factor, cell type, genome): ZNF384 MELCELLLINE MM9
Species: Mus musculus (genes given as human orthologs)
Database: ChEA3, ENCODE ChIP-seq library
Content: genes bound by the factor in one ENCODE ChIP-seq experiment

Putative targets (1710):
CCNF, UBC, STIM1, NR1I3, ARL6IP5, BLTP3A, LRRN4CL, ARHGAP17, UBA1, RILPL2, SLC7A5, LNX2, METTL4, PRG3, MRPL9, ETS2, DEF8, PRSS8, ARL5B, LYRM4, TMEM168, ZC3H6, YIPF4, CCDC14, ITGA5,
LTK, CBX4, TRIM8, UTP6, SEC24C, ERLIN2, BLCAP, MCPH1, SMAD7, RCCD1, UBTD2, ZSWIM7, MANEA, RAB28, POLR2K, CTNND1, DYNLT4, UBN2, TEX30, GBP3, TERF2IP, ATF7IP, RANBP1, ZW10, ADM2,
ING4, SOAT1, PIGW, GCH1, DNAJC14, GOT1L1, H2BC4, PPP6R2, RASA3, S100PBP, SNORD55, KNTC1, TFR2, SENP8, THBS3, URM1, TXNDC12, RBM11, PJA2, PTTG1, STX11, KIF11, SCAMP3, IMMP2L, LRPAP1,
CCPG1, CDKL3, CCR2, SLC26A10P, ATRNL1, GGACT, GOLGA3, CYP2W1, STRN3, CROCC, TRIM59, RLIM, MTA3, SCARB1, GAPVD1, SLFN5, SNX3, ATP13A1, HNRNPH1, ACOX3, CTSL, TMEM41B, TTC17, LYN, EIF1AD,
TSEN15, PF4, TTLL6, BOLA2, TM9SF3, PEX11B, GGPS1, ATP6V1E1, CCZ1, BTNL10P, CIB1, ATXN3, PLA2G6, NANOS2, BCL11A, FZD7, PMVK, ACVR2A, IMMT, UBTF, EIF4H, TMEM186, UBA7, SETDB2, NMNAT3,
DHRS3, SDF4, DOK3, EGLN2, HERC4, BLMH, NSD3, NR3C1, ECH1, AP1S2, TAF1D, FBXO30, LCLAT1, HYAL3, DYNC2I2, RUNX1, PTPN22, TNPO3, DPCD, CMAS, TBC1D10B, NEU1, ESS2, TNK2, HSPA4,
PGRMC1, EED, NUP133, NUBPL, DYRK1A, SLC39A14, NCAPH2, ARL15, POLR2H, BATF3, MED18, MNS1, PIK3C3, ATG4B, GNAI3, OTUD7B, RC3H1, MINDY3, DDX4, FXR2, EPC1, ARCN1, TRIM55, MOB3A, TNP2,
CREBRF, YARS1, WDFY2, GOLPH3, ASXL2, CHEK1, DTNB, MIMS2, KCTD3, DCAF1, BRCA1, ANKRD40, TCTN1, GMFG, INO80, RNFT1, EVI5, LCP2, MPHOSPH8, FBXL22, CARMIL3, UBALD1, PRPF39, SLC39A2, TRIM10,
VGLL4, FYB1, AK4, CCDC93, RCC2, POLR2I, RSPH9, BEND3, CD52, ARL2BP, ACP6, SHMT1, NPTN, MMP14, CABIN1, ACER2, CLTC, WAS, TRAPPC9, PHIP, TXLNA, FBXO42, TUT7, CRPPA, CFLAR,
MRPL1, GPR19, TMEM164, ABCB6, EGR2, CGNL1, RAB6A, PLIN3, TAF13, FOCAD, EXOSC1, LITAF, TTC3, ARPC5L, CLCF1, CLSTN3, MXI1, RNF181, RAB21, AKT2, HEG1, AKIRIN2, SLAMF1, LSM1, GSDMD,
DNAJC12, RIOK1, GPR183, TTC9C, H1-8, INPP4A, RAPGEF6, OPN3, RP9, SMARCD2, PRKCD, SETMAR, GPR84, SCAF8, STK38L, LAS1L, FBXW9, VMP1, RUNX3, GFM2, MAD2L1, MRI1, LINS1, VPS72, MZF1,
NPLOC4, ZFYVE27, WDR37, GPN3, FAM199X, PARN, PRSS43P, RAP2C, CNOT3, KBTBD2, ZFAT, CCR5, FKBP7, RPL5, HOXC5, KIZ, KDM4D, RRP8, EXTL2, AQP8, NR2F6, METTL17, NBR1, ECSIT, ANAPC5,
PGD, DROSHA, RNASE6, GGA2, FHL3, EIF4EBP1, ASXL1, NAA25, TAF4, OSTF1, DHX58, NEK9, CBL, SLC30A1, TFRC, GAREM2, COPZ2, SMPD1, SLC38A2, BIRC6, TXNDC15, SNORA2B, AVL9, MIR30A, DUSP13B,
ABCB9, ALDOA, MANBAL, AQP9, USP32, FXN, AICDA, MOB4, NAA20, PPP2R1B, MAPDA, LRRK1, DNTTIP2, SBF1, ZYX, EMC9, B3GALT6, GATA3, ASB4, GTF2H2, TMEM143, PDK1, RPRD2, STK32A, ROCK2,
SPSB3, ZFP30, CCL2, PHF6, TMEM242, PRRC2A, IL4, APOE, TAF12, TFAP4, CHRNA10, NXNL1, RPL36, PES1, GEMIN6, PCNX4, GATC, ASF1A, H3C3, GPKOW, ELF3, KLF1, MTIF3, IL23A, NUBP2,
MRFAP1, PARL, CFDP1, TM4SF5, UTY, MILR1, RXFP3, PCBP1, TDRD3, MARCHF7, OGT, MPPE1, MED14, SPTAN1, HEMGN, INPP5F, PLCL2, GNL3, EXTL1, SYAP1, AGPAT4, FRS2, PLXND1, POC1B, AGA,
NHP2, PSPH, TSTD1, TRAFD1, PARP2, DRC8, LUC7L2, CLSPN, SAE1, TSPYL2, VPS26C, NDUFA3, RPS6KB1, FUT4, SYNGR4, SGO2, TTLL5, NKTR, MIR615, PHF20L1, ACTB, CAPN11, SNORD7, HACD3, LRIG2,
TPX2, TRERF1, CRB3, HSD17B10, MADD, OXA1L, KIF4A, KAT2A, SLK, SIPA1L1, SETD6, HOTAIR, STK38, MIDN, RAB11B, CEBPZ, CECR2, SLC2A3, DDX20, PDS5B, SPINK2, COX7B, SRPK2, ITGB1, SLC20A2,
DPY30, TRPM7, ISCA1, XRCC5, ACTR3B, GINS1, SQOR, MAGT1, CRYL1, MRPL48, S1PR1, NXT1, NOVA1, CENPP, SRM, MAP2K6, ARL5A, PTPMT1, TMEM221, ZDHHC16, SFPQ, TEAD2, EIF1, B4GALT1, HEXIM2,
SLC25A38, GPBAR1, LSG1, ARHGEF40, ZFP36, ATG16L1, RNF17, RBMS2, CYTH4, THAP4, ANXA5, SH2B3, FGFR1OP2, CMIP, NXN, CRNKL1, PRDM1, RNF170, MSH2, CXXC1, GLO1, WDFY1, PMM2, ARRB2, PJA1,
TBCB, FAM131A, XPOT, RB1, STIM2, PRPF3, SPTLC2, LZTFL1, GFI1, FHDC1, QRICH1, LLGL1, HACD4, TSPAN13, STK36, CDK2AP1, DHODH, SLC7A11, CAD, SLC18A1, CCNK, NMRK1, RAB38, RFC1, NAA30,
PCCB, ATP1B2, CFAP53, GBP7, ARRDC2, CDX1, NDUFA1, CTNS, USP2, WDR75, POLG2, CKLF, STAG2, CPA3, IHO1, RECQL, PCBP2, MIR152, ART3, TRDMT1, ELANE, BTD, ARHGEF11, THRAP3, TRNAU1AP,
FBXO36, TMEM102, GNMT, DHX57, MYADM, MLLT3, IZUMO4, SIK2, FARS2, AHSA2P, ABCG2, ZBTB24, GALR2, HOMEZ, STAG1, DUSP23, ASL, FKBP14, PRKACB, TBX15, LMTK2, EXOSC10, RCAN3, THOC3, RBM27,
THEMIS2, VHL, CLIC4, GPX8, ANKRD54, KPNA7, TMED7, KATNAL2, RNGTT, CEP41, PSMD7, ZNHIT1, DKKL1, PDXP, PKD2L2, TMEM165, RPL30, NUDT4, LRP6, CNPPD1, SMG7, SNF8, EXOSC8, TRMT2A, PELI1,
LMF2, H4C8, UTP25, SLC35D2, MYC, AP1G1, DPH5, CYGB, SETD3, NFXL1, DIMT1, RXYLT1, PDGFRB, TLR6, ATP5F1B, DUS3L, ZC3HC1, ATP9A, NFX1, EIF4A3, TMEM185B, TMCC2, WBP1L, GOLT1B, ENTHD1,
FGF11, ABI1, DIO2, KARS1, ASAP1, KLHL11, STARD6, TAF6, SNX15, RBM5, RAB5B, PYCARD, MINDY2, VAPA, SAT1, NOP58, HLCS, LEPROTL1, RNF167, GTF2I, DHX34, TENT5A, ASB7, NAA16, CLASRP,
FOXJ3, EIF3K, RSRC2, SIX6, SMARCC2, CSNK1G3, METTL27, AAAS, TRPC2, SIRT3, CYRIB, BCAS2, TACO1, CALM2, XRCC6, SHLD2, HMGN5, ARMC6, SETD7, POC1A, MARCHF8, WDR91, VCP, OSCAR, LPIN2,
NDFIP2, CDC14B, GPR155, KRT222, HELZ2, PIGV, RASD1, ZYG11A, ZBTB9, DMXL2, KGD4, TMEM59, AGO3, DESI1, KDM1B, LEO1, DIPK1A, PRKAR1A, POU2F1, PTP4A1, ILK, GEMIN2, CIAO2A, STX7, PRPF38B,
COMMD7, CBFB, ABCC10, NENF, TATDN2, CFAP36, TMOD3, C2CD5, DRC9, CARMIL1, ILF3, MELK, COX7A1, NAT10, FNDC3A, UBE2F, AIFM1, RERE, CCDC38, ILF2, IPO8, DR1, SRFBP1, RFWD3, TSLIG3A,
NEDD4L, DENND10, KBTBD7, DSTYK, CRISP2, MYH10, CCDC12, ACAD11, TACC1, RNF135, TCOF1, GRIPAP1, HNRNPUL1, YWHAZ, DPH3, CSRNP1, RPL6, ANTXR2, LTB4R, PPP2R5B, TEX14, SAMSN1, TRIM58, TSPAN8, SUGP2,
NUB1, NCF1, CIZ1, SARM1, PBX4, IMP4, PGAM5, PRR13, ELL, ARHGAP18, TIMCC, UBL3, LBR, PPP2R5D, LRRC1, TPMT, RFX3, IFRD1, PRPF38A, CHKB, CD180, ARHGAP9, DGKA, MTMR6, WEE1,
ARHGAP15, HSPA13, LIMK2, HACL1, GGT5, SPRYD3, PIGP, PATZ1, MED6, SCARA5, OXSR1, GADD45B, CDKL5, RGS1, ESYT2, ABHD16A, SLC9A8, S100A4, PIM2, RNF2, SAPCD2, LRRC49, UBE2A, TAFA2, SMIM13,
PPFIA1, HLX, ST8SIA4, ZBTB25, SLC30A7, NOL7, CSF1R, GSTT2, HOXD8, ADGRL1, LYL1, B3GNT2, FCGR3A, FAM117B, SIRT4, PTP4A2, ARPP19, RARA, SERINC3, TNPO1, HNRNPUL2, ATP6V0A1, UBR2, INO80D, RCN2,
MIER3, TNFSF9, CBR1, GADD45G, GDI2, DCAKD, SUMO1, ECT2, VMA22, RMND1, ATP6V1A, GIN1, ITPKB, TTC28, MLEC, NR3C2, LTO1, USP4, MSL1, LYSMD3, RHOT1, MAP3K2, TMEM67, BNIP3L, KCNK6,
CREBBP, CNP, SH3BP5L, WSB2, TNFAIP8, MCMBP, CCDC116, ERV3-1, TERF2, LETM2, ACAA2, SH3KBP1, CYB5R1, KAT2B, KIF13B, IFRD2, NCOR2, TREML4, TYW1, CDK5RAP3, RNASEH2A, CIDEA, AS3MT, RIIAD1, CAGE1,
RHBDF2, TMEM82, CDC25A, MBNL1, NME7, CSNK2A1, SLX1B, DOP1A, TOGARAM1, WDFY3, AMIGO1, MBD4, ATP5F1A, SEPHS1, SRRM2, BID, RALGAPA1, KYAT1, PRPF19, KLHL28, FOXR1, MLXIP, SLC9A1, TMEM88, MITD1,
WDR45, UQCRQ, RFFL, NGB, DCAF17, POLE2, PTPRCAP, PHGDH, HIF1A, IFNA13, ABLIM3, RPP21, DMTF1, RPL26, PHF21A, SPRY4, GRIK4, LPXN, ZSCAN26, BANF1, SENP6, CISD3, BMI1, CHADL, ERAP1,
TOGARAM2, SLC35B1, PIP5K1C, CKS2, FAM156A, SLC25A3, AARSD1, ZC3H14, SERTAD1, ERBB3, SLC68A1, RAB13, PAN3, NRM, RNF114, ZMAT1, METTL8, MRPS24, WDR1, TNPO2, EXD2, TULP4, MCM3AP, HSP90AB1, MAP4K1,
ACSL4, FAM185A, ATP2B4, SCMH1, UCK1, PLEKHA4, SLC35B4, GSE1, SRSF3, CREBL2, CCR4, PGAM1, SAMHD1, RALY, KIF16B, KMT5A, SPA17, WIPF2, CHFR, ITPKA, EID1, LRRC73, TRIAP1, CDC26, RCBTB1,
HMG20B, AK3, CDKAL1, BTF3L4, MRPL30, IL1RAP, NASP, USP33, QSOX2, H2AC6, CSGALNACT2, RNF146, ITSN2, CCDC92, RDM1, MIRLET7G, DAPK1, LUC7L, SMYD3, CASS4, RPL10, PTPRJ, TCF12, GNB1L, ATAD3A,
TJAP1, LIPE, ZKSCAN3, GNA13, GRAMD1A, ING3, CASK, TLE3, GEMIN7, THAP3, HNRNPU, EBF1, SEC23A, EIF5A, DYNLL1, HELZ, TMEM33, AGO1, DOP1B, NTF4, FAM117A, HSD17B12, MCM3, TMEM18, SDSL,
KLHL24, DPYSL2, EHBP1, ITM2B, SEC14L1, TOR1AIP2, LMF1, ABRAXAS2, YJU2, RPS15A, NOL8, UCKL1, CCDC171, USP45, CCT6A, FBXO10, HCAR2, ZMIZ2, SAP30, SH3BGRL, DENND1B, ETV4, ABHD16B, PACSIN2, NDUFAF7,
WWP1, PLRG1, SPATS1, GYPC, STMN1, COPS8, OBI1, SRSF7, SUZ12, IL13, RMDN3, PEX5, NME4, PTK2, MARVELD1, ADAMTS10, FAM78A, FAM216A, PDIA6, METTL14, DTX3, TXNL4B, YPEL1, PCBD2, RBMX,
TARBP2, PSMB6, SGK3, TJP3, AKNAD1, NANP, DDB2, USP15, PKIG, DENND4A, SSTR2, HS6ST1, BCL10, CTSA, E2F2, LCMT2, HIP1R, STRADA, MDP1, AMBRA1, SNORD99, BDP1, PSPC1, RNF10, LGALS4,
MAD2L1BP, ATG2B, TIMM13, PKNOX1, MTHFS, PHF8, PRRC1, MBTPS2, VPS41, BSG, MIR192, UBA5, NKRF, IST1, RETREG2, CARHSP1, TMEM50B, LAMTOR3, GPR35, DNAH1, FRG1, SPG11, LGI1, MT1A, PDCD4,
HNRNPL, PISD, UQCC5, C1GALT1, CDK17, SLC25A11, BRPF3, PAK2, PLPP1, PSMD14, OMA1, GLUD1, PLOD3, RHOBTB2, KPNA2, MPZL1, FAM219B, NLK, IPO11, TRIB2, CWC15, MAP2K7, UBAP2L, TCEA2, SHPK,
TXLNG, SMIM3, TSPO, FOXP4, PSMA3, EDEM1, CCSER2, DNAJC8, NIPSNAP2, DDX43, MGA, GLG1, AGER, TM7SF3, SRA1, KPNA1, CDC42EP3, GPAT3, TOMM22, ADAT1, SLC8B1, PLBD2, IFT80, SEPTIN1, FAM13B,
NOB1, DAP, TUBD1, DHX38, RNF111, CUX1, ZBTB7A, USP10, ZEB2, UTP14A, CKAP2, BCORL1, NR0B2, BCL2L1, NAPA, TIPRL, UPP1, TENT2, ALDH9A1, ADAM17, PPIP5K2, DDX23, DBP, TRPV2, OTUD4,
FAM111A, AKT3, HRH4, RAD51C, RPL13, DGKZ, MIGA2, SLC25A20, NONO, ASH2L, APPL1, ZBTB14, DENND2D, EXT2, WDR47, PPCDC, UBLCP1, USP1, CAMKK2, CRISP1, GOT2, RNF25, RAD51, PPP1R15A, CNPY2,
CCDC22, FHIP1B, CNTN6, SLC16A1, PTPRC, RAB1A, PPM1G, SMC4, ALG5, B4GALNT2, COX6C, NSA2, SLX4IP, CSF2RBP1, PEX19, OCEL1, DNAJC3, STAM, ETS1, TNFRSF12A, TUFT1, CHD2, RRM1, AIF1, LYZL6,
GPATCH11, RAB9A, ERCC6L, TAF1, CAB39L, KLHDC10, ADAMTS6, IL3RA, CTSC, SWSAP1, PALS2, COMMD8, PNP, VPS29, ORC1, REPS2, TMEM231, CDK11B, ENTREP3, SMG9, MBNL3, CNPY4, PNLDC1, PCDHB18P, CYP4X1,
TUBA1C, DDX19B, BTBD19, MMADHC, DRG1, DAPP1, SLC7A3, SEC31B, DNM2, ANTXR1, SIAE, USF2, AFF4, PRR12, RELL1, TCEANC, MAP3K3, SERPINB9, MRPL10, RPL39, ROPN1L, MAEA, HELB, SLC30A5, SNX9,
MIF4GD, ARPC3, STAT5A, TRIM35, SRRM1, CRELD1, BAG4, ZMYM5, EEF1E1, YWHAG, RPL35A, DNAJA1, RNF5, HYI, SLU7, CHCHD1, RDH10, WWP2, PIWIL4, FIG4, CDC73, GSKIP, RPTOR, GARIN2, ERGIC1,
PDIA3, CLCN5, PRSS48, EGR3, SYNJ1, TBCC, SSBP4, MKKS, RFT1, ARHGAP25, NRF1, ATP6V0D1, FBXO43, TMEM106A, PRPSAP2, LY96, OXNAD1, ALKBH4, PDPR, ANKRD13A, PPM1K, CHD3, PLEKHA2, INIP, TANGO6,
WTAP, RPS29, PIK3CG, LRRC46, PIK3R6, CREB3, MYO19, DBI, PTBP3, RPPH1, GABARAPL1, MSRB3, AFTPH, AZIN2, CAPNS1, STX2, RTF2, MRPL32, TLN1, RNF125, CEP85, YBEY, PPARD, PDZD11, TIMMDC1,
ZFP1, CD164, OPRL1, RALBP1, CCDC141, CDC42BPA, SNORD15B, MGARP, CLK3, ZCCHC10, STK25, IL7, SPRYD4, SNX1, CCT8, NUP98, SPP1, TRAM1, MCOLN3, KIDINS220, CDC6, PHC1, TUBA1A, PNPLA8, EIF4E,
CHSY1, TSPAN17, TOR1AIP1, PPP1R16A, FOXO1, POLRMT, TICAM1, ANXA2, ATG2A, INTS8, TSPO2, STAT5B, MBNL2, CPT1C, UBE2I, HINT2, ADO, CSMD3, PLEKHA6, DLGAP5, MORC3, FBXO47, GIMAP3P, PLEKHF2, CRK,
CHRM5, GCLC, INHBC, PRELID3A, CFL2, GMEB1, CTNNA3, HDAC8, USP28, INTS13, SFXN1, VPS37B, SCD5, EEF2K, RPS10, PRP4K, DYNLRB1, OCRL, NAA50, FKBP9, MCAT, IFT122, PIK3CB, SNHG5, CCL7,
LAG3, ZCCHC8, SFMBT1, H2BC3, KMT2B, IVNS1ABP, DLAT, ALG9, ADRA1A, TRIP12, TRAF6, TTC19, TPM3, DYNC2I1, PUM1, GNB2, FIGNL1, ATXN2, SRSF5, SUCO, TTC7A, FCHSD2, PCNX2, PHKA2, ORMDL3,
KDM4A, BTK, WFIKKN1, VTA1, NPHP1, FBXO34, VEGFD, DNLZ, NADK, PALS1, A4GNT, LUZP1, HNRNPF, TNRC6A, PPM1D, H2AZ1, ZBTB1, MCCC1, RNF6, CTBP2, TTC27, NRBF2, TOB2, PRPF4, SAMD9L,
SKIC8, CFI, P2RX7, ZMYND11, FLI1, PFDN5, TSG101, SPR, MND1, TRIM37, ZFAND1, RPL27, RBM41, ID3, UBL7, ZBTB43, TEX2, DOK2, NDEL1, ZDHHC5, ZBTB45, STOML1, NSUN4, LMO4, TMEM100,
NAGLU, PPTC7, BLZF1, ABI2, FEM1B, NDFIP1, BPNT1, VPS54, GM2A, PBXIP1, TMX3, MAPKBP1, LRP2BP, ULK2, ZFYVE16, DHX16, SNRNP70, REXO2, SPPL2A, SP1, UNC119, RYBP, RPS6KA3, NICN1, COQ5,
COMTD1, DHX8, TBL1XR1, SLC25A14, ZDHHC17, NCOA4, NUAK2, PIF1, SOD1, ZFPL1, C12orf57, ADD3, ELK3, IL18R1, MAST1, UBXN1, SEMA3C, ANXA9, SLC43A2, RNF13, PPP2CB, CAST, CLASP1, SUMO2, MIR132,
MRPL52, ADAP1, CATSPER2, CHRAC1, PMAIP1, CNPY3, FES, TRAP1, TNIP3, RAD51AP1, TAGLN2, SCN3A, MORF4L1, AP1M2, CCDC146, DDX3Y, NECAP1, SAMD1, PTRH2, IL27RA, SLC39A6, UBR1, AP3M1, GOLM1, TK2,
AHCTF1, DRC2, CXCR4, EPOR, ZFX, RFX2, ZMYM4, STX16, RPL7, NFAT5, OSBPL8, ADSS2, RPS8, KIF23, MIR199B, PSMD12, SPECC1, ACTR8, TFG, RNF121, FNIP1, TMEM64, IFNAR1, ITPRID2, PHF12,
NMT1, TIMP4, RRM2B, CD2AP, DPAGT1, CALCOCO1, PBRM1, ACYP1, XIAP, EMP1, EIF3D, SCARNA17, SLC43A1, TSPAN31, ARL2, CDC42BPG, METTL1, CHAC2, SLC9B1, ACAT1, PIGQ, PNKP, TRNT1, HEATR5B, ADORA2B,
FAM222B, RBCK1, POP4, SPIN1, PCDHGC5, RAD9B, PSMA2, TSC22D3, PRKAG1, CDCA5, SBDS, NNT, CRADD, RPA2, WDR6, USB1, XK, JADE2, BRWD3, ANXA7, PSMC6, BPTF, FRAT1, ANAPC1, STIP1,
L3MBTL3, PUS1, EYA3, SP3, TAF4B, KDM3A, MCTS1, SPATA2, RPS26, LAMP2, SSB, MRPS17, NPEPPS, POLL, RPL41, EIF3C, RAD23B, PSMA1, MEX3C, NAT2, DPP8, GDPGP1, TERC, CHN1, TYK2,
RBM45, NR1H3, RALGPS1, UBE2E3, YDJC, GALNT7, TBC1D9B, SREBF1, FDPS, PYM1
